Organism: Bos taurus
Source: Gene Ontology annotations
Aspect: molecular function
Evidence codes: IEA electronic annotation; ISS sequence or structural similarity

Genes annotated directly (2):
- BMP4 (bone morphogenetic protein 4): enables, IEA; ISS
- ELAPOR2 (endosome-lysosome associated apoptosis and autophagy regulator family member 2): enables, ISS

Genes annotated directly: enables, IEA (7):
BMP3 BMP5 BMP6 BMP7 CDH5 PYCARD SRC

GO term: BMP receptor binding
Binding to a BMP receptor.
Identifier: GO:0070700
Synonyms: bone morphogenetic protein receptor binding
Parent terms: is a transmembrane receptor protein serine/threonine kinase binding
